Organism: Homo sapiens
Source: TFLink, small-scale evidence

Targets (1):
- AR (androgen receptor): inferred by curator [TRRUST]; PMID 21454491, 29087512

Transcription factor: HEYL (hes related family bHLH transcription factor with YRPW motif like)
